Transcription factor: ZNF768 (zinc finger protein 768)
Species: Homo sapiens
Database: ChEA3 tissue library, lung
Content: genes co-expressed with the factor in samples of this tissue

Co-expressed genes (300):
FBXL19 SCRIB RNF40 BAG6 ZBTB12 NELFB TRAF7 SCAF1 SPINDOC RABL6 ZNF865 REPIN1 ZNF598 U2AF2 ATXN2L LSM14B SLC2A4RG CIZ1 DVL1 PRRC2A MAZ CENPB UBQLN4 ZNF512B SOX12
PCNX3 MEN1 AXIN1 LARP1 SENP3 FOXK2 KLF16 HNRNPL AHCY GIPC1 SLC25A10 DYNC2I2 MTA1 PRPF19 DBNDD1 ATXN7L3 ESRRA PTPA IRAK1 GANAB MGAT4B ZNF787 ZMYND19 GIT1 CNOT3
TMEM250 PYCR1 HDGF PRR22 NR2F6 RAC3 DDX54 HSF1 RAI1 NACC1 LMNB2 PELP1 ZNF48 TSSK5P ZNF777 ENTR1 FBRS HNRNPUL2-BSCL2 SART1 STRN4 PPP1R26 ZNF205 PLCB3 AP3D1 EEF1G
HIRA TCF3 SSRP1 PTBP1 PTMS KDM5C MAGEF1 UBALD1 BOP1 ATAD3A SMARCD1 TRAF4 SAMD1 SETD1A VARS1 GSK3A ARHGAP39 FBL RECQL4 RBM10 NAT14 ERF GCN1 CLUH CANT1
ZNF282 TRIM28 EIF4G1 ANAPC2 LONP1 RPLP0 WIZ ACTN4 EHMT2 MEX3D GNB2 SACK1H CCAR2 PPP1R16A EEF2 LRRC20 SHMT2 KHSRP BCL9L HCFC1 CPSF1 RUSF1 PATZ1 PAK4 CAPN15
KLC2 CHERP RCC2 BTBD2 SLC4A2 TBC1D10B RHBDL1 PES1 POLD1 RAB35 USP5 CARM1 LEMD2 LRRC45 AKT1S1 HNRNPUL1 ASPNAT EEF1A1 SMPD4 DUS1L ISOC2 JPT2 ECI1 TRMT61A QSOX2
ALYREF C8orf82 LMTK3 PPP1R14B TELO2 CBX8 INTS1 GJD3 FBRSL1 CTXN1 YWHAG TKT ZCCHC3 MEGF8 LLGL1 NONO SMYD5 PCGF2 KAT2A POLRMT SMARCB1 TTLL12 RGP1 CIC AGRN
SIX5 SAMD4B CCHCR1 RPUSD1 CDCA5 PKN1 EIF4H CDK16 COASY RPL8 UBE2Z MCM7 PEX5 PPM1G GMEB2 RFNG MAST2 PIK3R2 SBF1 ENTPD6 DAG1 UPF1 TOR4A FAM168B ZC3H18
SLC39A7 TMEM201 TPRN SUPT5H FOXM1 PRR12 SAPCD2 MOGS NHSL3 UBE2Q1 RCC1L APH1A SYMPK SNRNP200 CDC42BPB LASP1 EIF3C CLPTM1 UBFD1 HNRNPA0 MTA2 SLC33A2 SNRPA P4HB CD2BP2
PKP3 DLST ZBTB7B SREBF2 YBX1 OCRL YTHDF1 PPP5C ANKS6 MAFG CTB-50L17.10 RPS6KA4 HMGA1 TARBP2 ACTG1 TRAP1 CTDNEP1 MYPOP MCM2 SMARCD2 UBTF FAAP100 CPTP RNF26 GPRIN1
PAQR4 TAF4 SLC52A2 CEP170B TPD52L2 TMEM54 MAGEA6 TAF6L BCAN GPS1 RPS7 SH3GLB2 VPS37D CBX1 METTL13 LRP5 FAM234A TMEM184B LRRC59 CAD NLGN2 AP1S1 USP22 CHAF1A KLHL17
MAP3K10 RCCD1 AARS1 AGAP1 MRPL12 SLC27A4 SGTA SLC25A22 VAV2 FAM131C TMEM198 CHMP4B ZNF358 NCAPD2 CCT7 DVL2 CLSTN1 CHPF IER5L NIBAN2 KRT7 NIPSNAP1 PABPC4 SACK1G PANX2
